presynaptic endosome membrane
Mus musculus, Gene Ontology annotations

The lipid bilayer surrounding a presynaptic endosome.

Identifier: GO:0098954
Parent terms: is a endosome membrane; part of presynaptic endosome
Aspect: cellular component
Evidence codes: IBA biological aspect of ancestor; IDA direct assay; ISO sequence orthology

Genes annotated directly (2):
- Vti1b (vesicle transport through interaction with t-SNAREs 1B): is active in, ISO
- Vamp4 (vesicle-associated membrane protein 4): is active in, IDA (part of hippocampal formation) PMID:22406549; IBA
